Organism: Homo sapiens
Source: Enrichr library Virus-Host PPI P-HIPSTer 2020
Set type: human proteins that interact, or are predicted to interact, with a virus or viral protein
Resource: http://phipster.org/

Genes (10):
BAG3 COPB1 CTNNB1 EP300 GRB2 HSPA4 HSPA8 PPP2R1A PPP2R1B STAT1

Gene list: Human polyomavirus 7 small T antigen
